Organism: Homo sapiens
Source: Enrichr library DisGeNET
Set type: genes associated with a disease
Resource: https://www.disgenet.org

Genes (50):
- USO1 (USO1 vesicle transport factor)
- IL4 (interleukin 4)
- TLR4 (toll like receptor 4)
- PRTN3 (proteinase 3)
- DEFB4B (defensin beta 4B)
- WG (Wegener granulomatosis)
- TGFB1 (transforming growth factor beta 1)
- DEFB1 (defensin beta 1)
- TGFB2 (transforming growth factor beta 2)
- HLA-DRB1 (major histocompatibility complex, class II, DR beta 1)
- CDK6 (cyclin dependent kinase 6)
- MMP8 (matrix metallopeptidase 8)
- KRT3 (keratin 3)
- RING1 (ring finger protein 1)
- MMP2 (matrix metallopeptidase 2)
- HLA-DPB1 (major histocompatibility complex, class II, DP beta 1)
- NXF1 (nuclear RNA export factor 1)
- CCR5 (C-C motif chemokine receptor 5)
- MIP (major intrinsic protein of lens fiber)
- DEFB4A (defensin beta 4A)
- PTPN22 (protein tyrosine phosphatase non-receptor type 22)
- CTLA4 (cytotoxic T-lymphocyte associated protein 4)
- SERPINA1 (serpin family A member 1)
- LOC107984148
- MPO (myeloperoxidase)
- PARP9 (poly(ADP-ribose) polymerase family member 9)
- CEL (carboxyl ester lipase)
- TIMP3 (TIMP metallopeptidase inhibitor 3)
- XCL1 (X-C motif chemokine ligand 1)
- IFNG (interferon gamma)
- TIMP1 (TIMP metallopeptidase inhibitor 1)
- SERPINA6 (serpin family A member 6)
- NOD2 (nucleotide binding oligomerization domain containing 2)
- CD28 (CD28 molecule)
- MS4A1 (membrane spanning 4-domains A1)
- GBA3 (glucosylceramidase beta 3 (gene/pseudogene))
- TNFAIP3 (TNF alpha induced protein 3)
- FCGR3A (Fc gamma receptor IIIa)
- KRT20 (keratin 20)
- DEFB104A (defensin beta 104A)
- IL10 (interleukin 10)
- SEC14L2 (SEC14 like lipid binding 2)
- SLC27A5 (solute carrier family 27 member 5)
- FLNB (filamin B)
- DPP4 (dipeptidyl peptidase 4)
- S100A7 (S100 calcium binding protein A7)
- TNF (tumor necrosis factor)
- DEFB104B (defensin beta 104B)
- SERPINA5 (serpin family A member 5)
- CRP (C-reactive protein)

Gene list: Pauci-immune Glomerulonephritis associated with Granulomatosis with Polyangiitis
